GO term: ligand-gated monoatomic ion channel activity involved in regulation of presynaptic membrane potential
Species: Macaca mulatta
Database: Gene Ontology annotations
Description: Any ligand-gated ion channel activity, occurring in the presynaptic membrane, that is involved in regulation of presynaptic membrane potential.
Identifier: GO:0099507
Synonyms: ligand gated ion channel activity involved in regulation of presynaptic membrane potential; ligand-dependent ion channel activity involved in regulation of pre-synaptic membrane potential; ligand-dependent ion channel activity involved in regulation of presynaptic membrane potential; ligand-gated ion channel activity involved in regulation of pre-synaptic membrane potential
Parent terms: is a ligand-gated monoatomic ion channel activity
Aspect: molecular function
Evidence codes: IEA electronic annotation

Genes annotated directly: enables, IEA (15):
GABRA2, GABRA5, GABRB1, GABRR1, GLRA1, GRIA1, GRIA3, GRIA4, GRIK2, GRIK3, GRIK4, GRIK5, GRIN2B, GRIN3B, HTR3A
